X-linked Adrenal Hypoplasia
Homo sapiens, DisGeNET, curated associations

UMLS: C0342482
Class: Disease or Syndrome

Associated genes (8):
- NR0B1 (nuclear receptor subfamily 0 group B member 1): score 1.00; CTD, GENOMICS_ENGLAND, UNIPROT; 19 papers
- NR5A1 (nuclear receptor subfamily 5 group A member 1): score 0.36; GENOMICS_ENGLAND; 0 papers
- MC2R (melanocortin 2 receptor): score 0.31; GENOMICS_ENGLAND; 0 papers
- STAR (steroidogenic acute regulatory protein): score 0.31; GENOMICS_ENGLAND; 0 papers
- AIRE (autoimmune regulator): score 0.30; GENOMICS_ENGLAND; 0 papers
- MCM4 (minichromosome maintenance complex component 4): score 0.30; GENOMICS_ENGLAND; 1 papers
- NNT (nicotinamide nucleotide transhydrogenase): score 0.30; GENOMICS_ENGLAND; 1 papers
- MRAP (melanocortin 2 receptor accessory protein): score 0.30; GENOMICS_ENGLAND; 0 papers
